Thyroid gland - Smooth muscle cells (cell type enriched in tissue)
Homo sapiens, Human Protein Atlas

Genes (73):
ABRA, ACAN, ACTA2, ACTC1, ACTG2, ADCY5, ADGRL3, ADRA2C, ANKRD34C, ASB2, ATP1A2, CACNA1A, CACNA1C, CASQ2, CNN1, CORO1C, CSDC2, CSPG4, DAB1, DES, EMX2, FAT3, FHL5, FLNA, FOXL1,
GLDN, HSPB6, HTR1B, HTR2A, IL17B, IRAG1, ITIH3, JPH2, KCNMA1, KCNMB1, KCNQ4, LMCD1, LMOD1, LPP, LVRN, MAMLD1, MCAM, MFGE8, MRGPRF, MUSTN1, MYH11, MYL9, MYLK, MYOCD, NKD1,
NTRK3, OR51E2, PAPPA2, PCYT1B, PLN, PPP1R14A, PRUNE2, RAMP1, RASL12, RASSF3, RERGL, RGS7BP, SACK1D, SCRG1, SGCA, SORBS1, SPEG, SUSD5, SYNPO2, TAGLN, TPM1, TPM2, TRABD2B
